Disease: Kosaki overgrowth syndrome
Species: Homo sapiens
Database: Orphanet rare diseases and associated genes
Description: A rare genetic multiple congenital anomalies/dysmorphic syndrome characterized by postnatal tall stature with long hands and feet, scoliosis, distinctive dysmorphic facial features (prominent forehead, proptosis, downslanting palpebral fissures, broad nasal bridge, thin upper lip, and pointed chin), hyperelastic, thin, and fragile skin, lipodystrophy, and variable intellectual disability and neurological deterioration. Additional reported manifestations include craniosynostosis, camptodactyly, progressive flexion contractures, joint dislocation, and cerebrovascular complications, among others. Brain MRI may show extensive periventricular white matter lesions and other anomalies.
Identifier: ORPHA:477831
Parent terms: is a Overgrowth or tall stature syndrome with skeletal involvement

Associated genes (1):
- PDGFRB (platelet derived growth factor receptor beta): disease-causing germline mutation(s), PMID:25454926 PMID:26455322
